MP_DECREASED_SYSTEMIC_ARTERIAL_SYSTOLIC_BLOOD_PRESSURE
Mus musculus, MSigDB 2026.2.Mm, Mammalian Phenotype Ontology

abnormal decrease in the pressure in the arteries as the heart contracts and pumps blood into the arteries

Exact source: MP:0006264

Members (43):
Abcb10, Abcb4, Ace, Acta2, Adra1b, Adra1d, Agt, Agtr1a, Alpk3, Asnsd1, Atp6ap2, Ckmt2, Cnnm2, Cybb, Dclre1c, Ddc, Drd3, Dusp1, Egln3, Ephx2, Ghr, Gla, Gm12610, Ighmbp2, Lepr,
Mir145a, Nlrp6, Nos2, Nox1, Pdc, Phex, Ppara, Ppp1r14a, Ptger1, Ptprc, Ren1, Rgs5, Slc12a1, Spp1, Stk39, Umod, Vdr, Wnk4
